Organism: Homo sapiens
Source: Harmonizome dataset GeneRIF Biological Term Annotations
Set type: biological term
Association: gene-biological term associations from literature-supported statements describing functions of genes
Measurement: association by literature curation

Genes (14):
MDM2, CDKN2A, YY1, MRPL23, COPS9, RPL29, TP53, RPL11, MIR24-1, RPL30, NEDD8, RPL5, MYC, BST2

Gene set: l11
